calcium,diacylglycerol-dependent serine/threonine kinase activity
Candida tropicalis MYA-3404, Gene Ontology annotations

Calcium-dependent catalysis of the reaction: ATP + a protein = ADP + a phosphoprotein. This reaction is activated in the presence of diacylglycerol and calcium.

Identifier: GO:0004698
Synonyms: calcium-dependent PKC activity; conventional protein kinase C activity
Parent terms: is a diacylglycerol-dependent serine/threonine kinase activity; is a calcium-dependent protein serine/threonine kinase activity
Aspect: molecular function
Evidence codes: IEA electronic annotation

Genes annotated directly (1):
- PKC1 (protein kinase C): enables, IEA
